chr5 3247228 3247432
Arabidopsis thaliana, miEAA, miRBase Cluster precursor

microRNAs (2):
ath-MIR5998a, ath-MIR5998b
